# ERBB2 (erb-b2 receptor tyrosine kinase 2)

Organism: Homo sapiens
Source: TransmiR v3, ChIP-seq

Level 1: binding at a predicted promoter (7):
hsa-mir-6724-1, hsa-mir-6165, hsa-mir-10401, hsa-mir-4485, hsa-mir-6724-3, hsa-mir-3648-1, hsa-mir-4724
